trimethylamine monooxygenase activity (GO:0034899)
Homo sapiens, miEAA, GO Annotations indirect mature

microRNAs (1):
- hsa-miR-320a-3p
